Organism: Homo sapiens
Source: Gene Ontology annotations
Aspect: biological process
Evidence codes: IEA electronic annotation; IEP expression pattern; IMP mutant phenotype; NAS non-traceable author statement

Genes annotated directly (14):
- ATM (ATM serine/threonine kinase): involved in, IMP PMID:15149599
- ATR (ATR checkpoint kinase): involved in, IMP PMID:15149599
- CDKN1A (cyclin dependent kinase inhibitor 1A): involved in, IEA
- CDKN2A (cyclin dependent kinase inhibitor 2A): involved in, IMP PMID:14720514
- CHEK1 (checkpoint kinase 1): involved in, NAS PMID:15149599
- CHEK2 (checkpoint kinase 2): involved in, NAS PMID:15149599
- HOTAIR (HOX transcript antisense RNA): involved in, IMP PMID:27634931
- MME (membrane metalloendopeptidase): involved in, IEP PMID:20876573
- PLA2R1 (phospholipase A2 receptor 1): involved in, IMP PMID:19197340
- ROMO1 (reactive oxygen species modulator 1): involved in, IMP PMID:18836179
- SERPINE1 (serpin family E member 1): involved in, IMP PMID:16862142
- TERT (telomerase reverse transcriptase): involved in, IMP PMID:9454332
- TP53 (tumor protein p53): involved in, IMP PMID:19951988
- WNT16 (Wnt family member 16): involved in, IMP PMID:19951988

GO term: replicative senescence
The process by which normal somatic cells reach an irreversible stage of cell cycle arrest following multiple rounds of replication; this end stage is associated with marked changes in gene expression and function. This is a natural barrier to unlimited proliferation of somatic cells, and is believed to be contolled by telomere shortening.
Identifier: GO:0090399
Parent terms: is a cell cycle process
